GO term: cerebellum formation
Species: Mus musculus
Database: Gene Ontology annotations
Description: The process that gives rise to the cerebellum. This process pertains to the initial formation of a structure from unspecified parts. The cerebellum is the portion of the brain in the back of the head between the cerebrum and the pons. The cerebellum controls balance for walking and standing, modulates the force and range of movement and is involved in the learning of motor skills.
Identifier: GO:0021588
Parent terms: is a anatomical structure formation involved in morphogenesis; part of hindbrain formation; part of cerebellum morphogenesis
Aspect: biological process
Evidence codes: IMP mutant phenotype

Genes annotated directly (1):
- Wnt1 (WNT family member 1): involved in, IMP PMID:2202907
